ossification involved in bone maturation
Homo sapiens, Harmonizome dataset GO Biological Process Annotations

The formation of bone or of a bony substance, or the conversion of fibrous tissue or of cartilage into bone, involved in the progression of the skeleton from its formation to its mature state. (Gene Ontology, GO_0043931)

Link: http://amigo.geneontology.org/amigo/term/GO:0043931
Set type: biological process
Association: gene-biological process associations from curated gene annotations
Measurement: association by literature curation

Genes (7):
SEMA4D, FAT4, DCHS1, RYR1, PLXNB1, RHOA, THBS3
